hindbrain neural rod
Danio rerio, Alliance of Genome Resources curated wild-type expression

Portion of posterior neural rod that gives rise to the hindbrain neural tube.

Identifier: ZFA:0007036
Parent terms: is a anatomical entity; is a portion of tissue; part of posterior neural rod
Aspect: zebrafish anatomy

Genes expressed here (57):
- akt1 (AKT serine/threonine kinase 1): (Segmentation:5-9 somites, RNA in situ) PMID:23342113
- atoh8 (atonal bHLH transcription factor 8): (Segmentation:5-9 somites, RNA in situ) PMID:34120256
- atr (ATR checkpoint kinase): (Segmentation:5-9 somites, RNA in situ) PMID:26908596
- auts2a (activator of transcription and developmental regulator AUTS2 a): (Segmentation:5-9 somites, RNA in situ) PMID:28626003
- auts2b (activator of transcription and developmental regulator AUTS2 b): (Segmentation:5-9 somites, RNA in situ) PMID:28626003
- cicb (capicua transcriptional repressor b): (Segmentation:5-9 somites, RNA in situ) PMID:25079045
- crabp2a (cellular retinoic acid binding protein 2, a): (Segmentation:5-9 somites, RNA in situ) PMID:22619388
- cyp26b1 (cytochrome P450 family 26 subfamily B member 1): (Segmentation:5-9 somites, RNA in situ) PMID:19416885
- cyp26c1 (cytochrome P450 family 26 subfamily C member 1): (Segmentation:5-9 somites, RNA in situ) PMID:19416885; (Segmentation:5-9 somites, RNA in situ) PMID:36117635
- dbx1a (developing brain homeobox 1a): (Segmentation:14-19 somites, RNA in situ) PMID:7907015; (Segmentation:5-9 somites, RNA in situ) PMID:7907015
- dcc (DCC netrin 1 receptor): (Segmentation:5-9 somites, RNA in situ) PMID:11677060
- dkk1b (dickkopf WNT signaling pathway inhibitor 1b): (Segmentation:5-9 somites, RNA in situ) PMID:10625541
- ebf2 (EBF transcription factor 2): (Segmentation:5-9 somites, RNA in situ) PMID:9784615
- egr2b (early growth response 2b): (Segmentation:5-9 somites, RNA in situ) PMID:24667328; (Segmentation:5-9 somites, RNA in situ) PMID:23393159; 1 more
- en2a (engrailed homeobox 2a): (Segmentation:5-9 somites, RNA in situ) PMID:24667328
- etv4 (ETS variant transcription factor 4): (Segmentation:5-9 somites, RNA in situ) PMID:9671318; (Segmentation:5-9 somites, RNA in situ) PMID:21787765
- etv5b (ETS variant transcription factor 5b): (Segmentation:5-9 somites, RNA in situ) PMID:19007769
- fgf8a (fibroblast growth factor 8a): (Segmentation:5-9 somites, RNA in situ) PMID:10603341
- fgfr1a (fibroblast growth factor receptor 1a): (Segmentation:10-13 somites, RNA in situ) PMID:19733072; (Segmentation:5-9 somites, RNA in situ) PMID:19007769; 1 more
- fgfr2 (fibroblast growth factor receptor 2): (Segmentation:5-9 somites, RNA in situ) PMID:14516681
- fgfr3 (fibroblast growth factor receptor 3): (Segmentation:5-9 somites, RNA in situ) PMID:19007769
- fignl2 (fidgetin like 2): (Segmentation:5-9 somites, RNA in situ) PMID:33069857
- fosaa (Fos proto-oncogene, AP-1 transcription factor subunit a): (Segmentation:5-9 somites, RNA in situ) PMID:36077499
- fosab (Fos proto-oncogene, AP-1 transcription factor subunit b): (Segmentation:5-9 somites, RNA in situ) PMID:36077499
- fosl2 (FOS like 2, AP-1 transcription factor subunit): (Segmentation:5-9 somites, RNA in situ) PMID:36077499
- fstl1b (follistatin like 1b): (Segmentation:5-9 somites, RNA in situ) PMID:16890217
- gsx1 (GS homeobox 1): (Segmentation:5-9 somites, RNA in situ) PMID:36184733
- her2 (hairy-related 2): (Segmentation:5-9 somites, RNA in situ) PMID:25446033
- her4.1 (hairy-related 4, tandem duplicate 1): (Segmentation:5-9 somites, RNA in situ) PMID:19084503
- hgfa (hepatocyte growth factor a): (Segmentation:5-9 somites, RNA in situ) PMID:19732764
- hgfb (hepatocyte growth factor b): (Segmentation:5-9 somites, RNA in situ) PMID:19732764
- hoxa4a (homeobox A4a): (Segmentation:5-9 somites, RNA in situ) PMID:9425135
- hoxb4a (homeobox B4a): (Segmentation:5-9 somites, RNA in situ) PMID:24667328; (Segmentation:5-9 somites, RNA in situ) PMID:9425135; 1 more
- lrrtm1 (leucine rich repeat transmembrane neuronal 1): (Segmentation:5-9 somites, RNA in situ); (Segmentation:1-4 somites, RNA in situ); 1 more
- mcm2 (minichromosome maintenance complex component 2): (Segmentation:5-9 somites, RNA in situ) PMID:30329080
- mdkb (midkine b): (Segmentation:5-9 somites, RNA in situ) PMID:11133157
- meis1b (Meis homeobox 1 b): (Segmentation:5-9 somites, RNA in situ) PMID:20809932; (Segmentation:5-9 somites, RNA in situ) PMID:18656453; 1 more
- neo1a (neogenin 1a): (Segmentation:5-9 somites, RNA in situ) PMID:31399534; (Segmentation:10-13 somites, RNA in situ) PMID:15081375
- neurog1 (neurogenin 1): (Segmentation:5-9 somites, RNA in situ) PMID:31301200
- nkd1 (NKD inhibitor of WNT signaling pathway 1): (Segmentation:10-13 somites, RNA in situ) PMID:17689523
- nr2f5 (nuclear receptor subfamily 2, group F, member 5): (Segmentation:10-13 somites, RNA in situ) PMID:22836912
- pax2a (paired box 2a): (Segmentation:10-13 somites, immunohistochemistry) PMID:1361000
- pax6a (paired box 6a): (Segmentation:10-13 somites, RNA in situ) PMID:9007238; (Segmentation:10-13 somites, RNA in situ) PMID:1352238; 2 more
- pax7b (paired box 7b): (Segmentation:5-9 somites, RNA in situ) PMID:18417109
- pcdh19 (protocadherin 19): (Segmentation:5-9 somites, RNA in situ) PMID:19615992
- peli1b (pellino E3 ubiquitin protein ligase 1b): (Segmentation:5-9 somites, RNA in situ) PMID:30716445
- phox2a (paired like homeobox 2A): (Segmentation:10-13 somites, RNA in situ) PMID:10595509; (Segmentation:5-9 somites, RNA in situ) PMID:10595509
- prdm16 (PR domain containing 16): (Segmentation:5-9 somites, RNA in situ) PMID:18231586
- qkib (QKI, KH domain containing, RNA binding b): (Segmentation:5-9 somites, RNA in situ) PMID:26727370
- raraa (retinoic acid receptor, alpha a): (Segmentation:5-9 somites, RNA in situ) PMID:11688558
- rgma (repulsive guidance molecule BMP co-receptor a): (Segmentation:5-9 somites, RNA in situ) PMID:31399534
- sema3aa (sema domain, immunoglobulin domain (Ig), short basic domain, secreted, (semaphorin) 3Aa): (Segmentation:10-13 somites, RNA in situ) PMID:10386838; (Segmentation:5-9 somites, RNA in situ) PMID:10386838
- sox21a (SRY-box transcription factor 21a): (Segmentation:10-13 somites, RNA in situ) PMID:10370117; (Segmentation:5-9 somites, RNA in situ) PMID:10370117
- tshz3a (teashirt zinc finger homeobox 3a): (Segmentation:5-9 somites, RNA in situ) PMID:21714061
- wnt3a (wingless-type MMTV integration site family, member 3A): (Segmentation:5-9 somites, RNA in situ) PMID:18292601
- zbtb16a (zinc finger and BTB domain containing 16a): (Segmentation:5-9 somites, RNA in situ) PMID:20080956
- zic4 (zic family member 4): (Segmentation:5-9 somites, RNA in situ) PMID:18191121
